GO term: determination of left/right asymmetry in nervous system
Species: Macaca mulatta
Database: Gene Ontology annotations
Description: The establishment of the nervous system with respect to the left and right halves.
Identifier: GO:0035545
Parent terms: is a determination of left/right symmetry; part of nervous system development
Aspect: biological process
Evidence codes: IEA electronic annotation

Genes annotated directly (1):
- ZIC3 (Zic family member 3): involved in, IEA
